Organism: Homo sapiens
Source: Harmonizome dataset CTD Gene-Chemical Interactions
Set type: chemical
Association: gene-chemical associations by manual literature curation
Measurement: association by literature curation

Genes (22):
KRT1, IL11, TGFB1, STAR, EGLN1, TRPM7, KRT18, SMAD4, TGFBR1, FSHB, TGFB3, RUNX2, CYP11A1, SOX17, SMAD3, SMAD2, VEGFA, ALPL, PRKCA, BST2, INHBA, CDH1

Gene list: 4-(5-benzo(1,3)dioxol-5-yl-4-pyridin-2-yl-1H-imidazol-2-yl)benzamide
Link: http://ctdbase.org/detail.go?type=chem&acc=C459179
